Organism: Mus musculus
Source: miEAA, miRPathDB GO Biological process mature

microRNAs (1):
- mmu-miR-1943-5p

microRNA set: cellular response to glucose starvation
